Organism: Sus scrofa
Source: Gene Ontology annotations
Aspect: biological process
Evidence codes: IEA electronic annotation

Genes annotated directly (1):
- MMP12 (matrix metallopeptidase 12): involved in, IEA

GO term: negative regulation of endothelial cell-matrix adhesion
Any process that stops, prevents or reduces the frequency, rate or extent of endothelial cell-matrix adhesion.
Identifier: GO:1904905
Synonyms: down regulation of endothelial cell-matrix adhesion; down-regulation of endothelial cell-matrix adhesion; downregulation of endothelial cell-matrix adhesion
Parent terms: is a negative regulation of cell-matrix adhesion; is a regulation of endothelial cell-matrix adhesion
Regulates: negatively regulates endothelial cell-matrix adhesion
